# RP11-379H18.1

Organism: Homo sapiens
Source: miEAA, NPInter precursor

microRNAs (5):
hsa-mir-122 hsa-mir-150 hsa-mir-181c hsa-mir-181d hsa-mir-448
